Organism: Mus musculus
Source: Alliance of Genome Resources disease annotations
Evidence codes: IEA electronic annotation

Associated genes (2):
- Wdr45b (WD repeat domain 45B): implicated via orthology, IEA based on WDR45B (Hsa)
- Hpdl (4-hydroxyphenylpyruvate dioxygenase-like): implicated via orthology, IEA based on HPDL (Hsa)

Further genes annotated to more specific terms (10):
Ap4m1 Add1 Sec31a Sec31b Ap4b1 Add3 Ap4s1 Kank1 Ap4e1 Add2

Disease: spastic quadriplegic cerebral palsy
A spastic cerebral palsy that is characterized by non-progressive, variable spastic quadriparesis in multiple members of a family, in the absence of additional factors complicating pregnancy or birth, affecting all four limbs, and with difficulty with walking and talking.
Identifier: DOID:10970
Synonyms: inherited congenital spastic quadriplegia; inherited congenital spastic tetraplegia; quadriplegic infantile cerebral palsy; spastic quadriplegia; tetraplegic infantile cerebral palsy
Parent terms: is a spastic cerebral palsy
Child terms with annotated genes: Halperin-Birk syndrome (2); spastic quadriplegic cerebral palsy 2 (1); spastic quadriplegic cerebral palsy 3 (3); hereditary spastic paraplegia 47 (1); hereditary spastic paraplegia 50 (1); hereditary spastic paraplegia 51 (1); hereditary spastic paraplegia 52 (1)
